microRNA: mmu-miR-344c-3p
Species: Mus musculus
Database: DIANA-TarBase v9

Targets supported by HITS-CLIP (6):
- Abcb7 (ATP-binding cassette, sub-family B member 7)
- Ahcyl2 (S-adenosylhomocysteine hydrolase-like 2)
- Ecpas (Ecm29 proteasome adaptor and scaffold)
- Ilkap (integrin-linked kinase-associated serine/threonine phosphatase 2C)
- Ing1 (inhibitor of growth family, member 1)
- S1pr3 (sphingosine-1-phosphate receptor 3)
